Organism: Saccharomyces cerevisiae S288C
Source: Gene Ontology annotations
Aspect: molecular function
Evidence codes: IBA biological aspect of ancestor; IDA direct assay; IEA electronic annotation; RCA reviewed computational analysis

Genes annotated directly (1):
- ARG8 (acetylornithine transaminase): enables, IDA PMID:2199330; IEA; IBA; RCA (part of L-arginine biosynthetic process; occurs in cytosol; has input 2-acetamido-5-oxopentanoate; has input L-glutamate(1-); has output 2-oxoglutarate(2-))

GO term: N2-acetyl-L-ornithine:2-oxoglutarate 5-transaminase activity
Catalysis of the reaction: N(2)-acetyl-L-ornithine + 2-oxoglutarate = N-acetyl-L-glutamate 5-semialdehyde + L-glutamate.
Identifier: GO:0003992
Synonyms: N2-acetyl-L-ornithine:2-oxoglutarate 5-aminotransferase activity; N2-acetylornithine 5-aminotransferase activity
Parent terms: is a transaminase activity
